Organism: Homo sapiens
Source: Enrichr library Rummagene signatures
Set type: gene sets mined from supplementary tables of open-access papers
Resource: https://rummagene.com/

Labelled up (53):
- AREG (amphiregulin)
- BIRC3 (baculoviral IAP repeat containing 3)
- BTG2 (BTG anti-proliferation factor 2)
- BTG3 (BTG anti-proliferation factor 3)
- CCL2 (C-C motif chemokine ligand 2)
- CCL20 (C-C motif chemokine ligand 20)
- CDKN1A (cyclin dependent kinase inhibitor 1A)
- CEBPB (CCAAT enhancer binding protein beta)
- CFLAR (CASP8 and FADD like apoptosis regulator)
- DUSP2 (dual specificity phosphatase 2)
- EDN1 (endothelin 1)
- EHD1 (EH domain containing 1)
- FJX1 (four-jointed box kinase 1)
- GADD45A (growth arrest and DNA damage inducible alpha)
- GEM (GTP binding protein overexpressed in skeletal muscle)
- HBEGF (heparin binding EGF like growth factor)
- ICOSLG (inducible T cell costimulator ligand)
- IER3 (immediate early response 3)
- IER5 (immediate early response 5)
- IL15RA (interleukin 15 receptor subunit alpha)
- IL18 (interleukin 18)
- IL1A (interleukin 1 alpha)
- IL7R (interleukin 7 receptor)
- JUN (Jun proto-oncogene, AP-1 transcription factor subunit)
- JUNB (JunB proto-oncogene, AP-1 transcription factor subunit)
- KLF4 (KLF transcription factor 4)
- LIF (LIF interleukin 6 family cytokine)
- MARCKS (myristoylated alanine rich protein kinase C substrate)
- NFKBIE (NFKB inhibitor epsilon)
- NR4A3 (nuclear receptor subfamily 4 group A member 3)
- OLR1 (oxidized low density lipoprotein receptor 1)
- PANX1 (pannexin 1)
- PER1 (period circadian regulator 1)
- PFKFB3 (6-phosphofructo-2-kinase/fructose-2,6-biphosphatase 3)
- PNRC1 (proline rich nuclear receptor coactivator 1)
- PTGS2 (prostaglandin-endoperoxide synthase 2)
- REL (REL proto-oncogene, NF-kB subunit)
- SERPINB2 (serpin family B member 2)
- SMAD3 (SMAD family member 3)
- SOCS3 (suppressor of cytokine signaling 3)
- SPHK1 (sphingosine kinase 1)
- SQSTM1 (sequestosome 1)
- STAT5A (signal transducer and activator of transcription 5A)
- TNC (tenascin C)
- TNF (tumor necrosis factor)
- TNFAIP3 (TNF alpha induced protein 3)
- TNFAIP6 (TNF alpha induced protein 6)
- TNFAIP8 (TNF alpha induced protein 8)
- TNIP1 (TNFAIP3 interacting protein 1)
- TRIB1 (tribbles pseudokinase 1)
- TRIP10 (thyroid hormone receptor interactor 10)
- TUBB2A (tubulin beta 2A class IIa)
- ZC3H12A (zinc finger CCCH-type containing 12A)

Gene list: PMC5364060-NIHMS808256-supplement-supp table1.xlsx-LS Pathways Up - Genes-TNFA Signaling Vis NFKB
Study: PMC5364060
